Hepatitis C virus subtype 2k/1b full_polyprotein 1..3010
Homo sapiens, Enrichr library Virus-Host PPI P-HIPSTer 2020

Set type: human proteins that interact, or are predicted to interact, with a virus or viral protein
Resource: http://phipster.org/

Genes (71):
APP, ATM, B2M, BAG3, BRCA1, CD8A, CDK2, CSNK2A1, CTLA4, CTNNB1, CUL1, DDX3X, DHX9, DIAPH1, EGFR, EIF4A3, ELAVL1, EP300, ESR1, EZR, FASLG, FN1, GRB2, GSK3B, H2AC11,
H2AC18, H2AC20, H2AC4, H2AC7, H2AX, H2BC21, H4C1, HSP90AA1, HSPA4, HSPA5, IGSF9, ITGA4, LILRB1, MDM2, MSN, NPM1, PFAS, PHKG2, PSMD1, PXN, RAD23B, RB1, RBL1, RBL2, SFN,
SIRPB2, SRC, SRPK2, STAT1, STAT3, SUMO2, TERF1, TERF2, TP53, TRGV3, UBC, UBD, VARS1, VCAM1, VCP, YWHAB, YWHAE, YWHAG, YWHAH, YWHAQ, YWHAZ
